Organism: Saccharomyces cerevisiae S288C
Source: Gene Ontology annotations
Aspect: biological process
Evidence codes: IBA biological aspect of ancestor; IDA direct assay; IEA electronic annotation; IGI genetic interaction; IMP mutant phenotype; RCA reviewed computational analysis

Genes annotated directly (4):
- VAC14 (Vac14p): involved in, IGI with FAB1 PMID:11889142; IMP PMID:11889142; IEA; IBA
- PIS1 (CDP-diacylglycerol--inositol 3-phosphatidyltransferase): involved in, IDA PMID:3005284; IMP PMID:6088233; IBA; IEA; 1 more
- VPS30 (beclin 1): involved in, IMP PMID:12244127
- CMD1 (calmodulin): involved in, IGI with MSS4 PMID:12079494; IMP PMID:12079494

GO term: phosphatidylinositol biosynthetic process
The chemical reactions and pathways resulting in the formation of phosphatidylinositol, any glycophospholipid in which the sn-glycerol 3-phosphate residue is esterified to the 1-hydroxyl group of 1D-myo-inositol.
Identifier: GO:0006661
Synonyms: phosphatidylinositol anabolism; phosphatidylinositol biosynthesis; phosphatidylinositol formation; phosphatidylinositol synthesis; phosphoinositide biosynthesis; phosphoinositide biosynthetic process
Parent terms: is a glycerophospholipid biosynthetic process; is a phosphatidylinositol metabolic process
